arsa
Homo sapiens, Harmonizome dataset GeneRIF Biological Term Annotations

arylsulfatase A. The protein encoded by this gene hydrolyzes cerebroside sulfate to cerebroside and sulfate. Defects in this gene lead to metachromatic leucodystrophy (MLD), a progressive demyelination disease which results in a variety of neurological symptoms and ultimately death. Alternatively spliced transcript variants have been described for this gene. [provided by RefSeq, Dec 2010] (NCBI Entrez Gene Database, 410)

Set type: biological term
Association: gene-biological term associations from literature-supported statements describing functions of genes
Measurement: association by literature curation

Genes (4):
- ARSA (arylsulfatase A)
- DRD2 (dopamine receptor D2)
- HSPA2 (heat shock protein family A (Hsp70) member 2)
- SPAM1 (sperm adhesion molecule 1)
